# POLR3D

Organism: Homo sapiens
Source: Enrichr library BioPlex 2017
Set type: proteins that physically interact with the named protein or belong to its complex
Resource: http://bioplex.hms.harvard.edu/

Genes (19):
POLR1D, POLR1C, RBP4, PIH1D1, CRCP, POLR3A, POLR3E, POLR2L, POLR2E, UXT, POLR3GL, POLR3B, GTF3C3, POLR3H, POLR3F, POLR3C, POLR3G, POLR3K, GPN3
